# regulation of gene expression (part 2 of 2)

Organism: Homo sapiens
Source: Harmonizome dataset GO Biological Process Annotations 2015
Set type: biological process

Any process that modulates the frequency, rate or extent of gene expression. Gene expression is the process in which a gene's coding sequence is converted into a mature gene product or products (proteins or RNA). This includes the production of an RNA transcript as well as any processing to produce a mature RNA product or an mRNA (for protein-coding genes) and the translation of that mRNA into protein. Some protein processing events may be included when they are required to form an active form of a product from an inactive precursor form. (Gene Ontology, GO_0010468)

Genes, continued:
CELF1, EYA2, TDRD5, TXN, PAX3, EIF2S1, CCN3, MTA3, BRCA1, MISO1, MTRF1, FOXM1, SHC4, IL17F, BRD3, UBTFL1, GSK3A, MED30, ZC3H3, TULP3, ZNF250, ZNF563, KAT2B, LMNTD2, NAT14,
MEN1, ATAD2B, RACK1, CAMTA1, ELOC, TUT4, ZNF730, TOP2A, HOXC12, SAP25, STAT2, ACVR2A, ZNF382, SACK1G, GCM2, ZNF614, MAVS, BRAF, FOXN3, CELA1, ZNF639, THAP7, PRKCZ, CSF2, BTG1,
AGO1, IGSF1, C10orf90, TBX22, TLR9, CREB3L1, MEPCE, EDA, SCARA5, HOXB2, EIF3J, STAT4, RFXAP, PAX5, ARX, KLF17, CHD3, RGCC, GJA1, RYBP, GLI1, TFDP2, RHOXF1, TLX3, ZRANB2,
ZFP37, PFN1, PPP1CB, CSNK1D, FASTK, FOXK2, SF1, PHOX2B, CER1, SP2, PARK7, MMP14, ZNF540, NKX2-8, HDAC6, SAMD4A, ZNF836, NFATC2IP, H2AZ1, SRSF9, SELENOT, NEDD4L, UBE2N, QKI, SRP9,
BRMS1, ZFP62, SRSF6, NLRC5, ZBTB39, NKRF, GDF5, ZMIZ1, ZNF324B, ZNF417, DAZ1, ZNF624, THRA, MED4, RBM5, HABP4, ESR2, SNAPC5, CDYL, CNTN1, CEBPG, ZNF98, SNAI1, USP9Y, HSPA8,
CSF1, PLD6, GDF7, CREG1, LIN28B, FOSL1, ZNF320, FOXS1, EIF3CL, MED19, GTF2A2, PAK6, SMARCC2, ZNF226, XRCC6, IGF2, COL1A1, ZNF552, ESRRB, MALSU1, PKD1, WNT3A, LPIN1, YY1AP1, PROX1,
KDM1A, MEF2A, BRD4, MTG2, FOXD4, ZNF213, YBX3, ZFP30, ERCC3, HNRNPC, TCEAL5, ELP3, OGFOD1, TAF4B, MAP3K7, IGHMBP2, TGIF2LY, VARS1, UHRF1, TSC22D1, PPIE, EIF4H, RBMX, CELF6, ZNF746,
HDGF, MECP2, MED11, WDR77, CIRSR, TBX20, HOXD11, APBB2, FASLG, MEOX1, ZNF576, ZNF333, AAMDC, SYNCRIP, NOL11, HAND1, MSX1, SAFB, ZNF621, PRAMEF17, ATP7A, MKX, PEX6, INO80B, RTRAF,
HFE, JDP2, L3MBTL1, EEF1A1, SMARCD1, NUFIP1, ZBTB32, ZNF81, FBXO5, SCAP, BARD1, SMARCA4, SOX6, UPF3B, RBM42, POLR1B, NKX2-6, ZIM3, RFXANK, NR1D2, AFF1, PRDM15, BMAL2, ETV4, MED26,
FLI1, TCEA1, KDM5A, NFX1, APBA3, MDFI, ZNF260, PDE2A, MED12, RBCK1, ZNF135, FGF2, TLE5, ZNF415, ZNF507, CDK11B, NEDD8, NCKAP1, ZNF613, IRF1, POFUT1, USP15, TFPT, POLR2F, FYRD1,
HDAC10, ZNF286A, VOPP1, RCAN1, MAZ, TCP10L, ZNF256, MYBBP1A, WTIP, ZNF121, SETD7, EHMT2, ITGB8, KAT6B, NAPG, RFX4, FOXD2, RPS9, ANKRD2, ZFP57, ZNF696, THBS1, GMEB2, KDM4C, EIF2AK4,
TBX19, FUBP1, SUFU, CSRP3, IL26, EID3, CHCHD3, ZNF618, FOXP4, ZNF175, POU6F2, CTH, HYAL2, FOXH1, SAP30BP, APBB1, ZBTB38, GALR1, SF3A1, RPS6KA5, BCL2, HES7, OGG1, MYLK2, TRIM11,
TCEANC, NCOA7, ZFP82, SALL2, POLR2K, RNF8, AGO3, DMRT3, ZNF43, ING1, ZNF610, SFMBT1, GPS2, CDK5RAP3, MAP2K1, PRKCD, LMO1, RLIM, SMARCA5, FOXA1, RBM8A, TNP1, RORA, ADIRF, PIR,
NCOA1, ZNF341, SIM2, SARNP, RPS14, TMTC3, SMAD7, SKI, ELF2, POLR1G, SNIP1, CITED4, DRD3, RNF41, LZTR1, MYOD1, NACC1, EDRF1, DPRX, MEIS1, KLF4, SP4, ZNF655, FXR1, TNRC6C,
PDCD4, XPO1, BRF2, AKAP17A, ATF5, MED25, PRKCQ, ZNF133, SMAD5, FOXP2, MXD3, FZD7, CNOT2, EEF2, PBX4, ELP5, SSX7, TCF7L1, AXIN2, TNRC6B, ZNF786, BCL11A, CHP2, NEO1, PHF11,
ATF3, TRIM37, ZNF420, RPS6KA4, EIF4EBP3, HNRNPAB, ZFP28, LHX8, RUVBL2, GDF2, PRDM5, SIRT4, ELANE, ZNF182, HSBP1, NOS2, AFF3, TCF3, MED22, ATRX, CPSF4, CARD11, CDK6, ZNF703, STRAP,
FOXF2, FOXN1, POU3F2, MAK, ZNF582, ZNF599, ZFYVE16, HENMT1, POLR3F, NOSTRIN, ZNF705A, SUZ12, RET, ZNF793, HOXD10, TCEA2, ADNP, LRPPRC, DIO2, PDE8A, MIXL1, FZD4, POLR1H, PPP1R15A, CRY1,
EIF4A3, TAF15, ZNF529, ALX1, SERP1, FOXJ2, IRAK3, HES2, NOTCH1, SKIC8, ZNF280D, PLPP3, DENND4A, ZNF8, MRTFA, TRIM25, ETS2, PRAMEF16, YBX2, GLI3, PADI6, METTL3, RBM39, TCEAL3, ANXA3,
ZNF728, ID2, BHLHE23, NCOA5, GSN, HTATSF1, RPL38, CHP1, CTBP2, KHDRBS1, GTF2H4, VGLL1, PGBD1, ZFP3, PCGF1, TCF25, SNX12, BAK1, SIX4, OTX2, SRPK1, ZNF212, PICALM, SHOX, ZNF19,
GTF2E1, ZMYND11, ZNF573, DDX20, CCNL1, DMRTA2, FABP4, NCK1, HOXA7, CAVIN4, MAMSTR, E4F1, EIF3B, ZBTB12, SRSF1, MAML1, EIF5B, HPS4, PCGF3, LEF1, CD34, TAF1D, HES4, TBR1, CNOT1,
FBXW11, PEX19, SIM1, ZNF511, ZNF469, HBP1, DEDD2, S1PR1, ZNF846, CCAR2, NPAS3, PIK3R2, HMGB4, ZNF347, VSX1, MAPK14, DBX1, XRN2, TIMELESS, PICK1, ZIM2, HNF1B, FOXL2, ZNF254, ZNF860,
HRAS, NR3C1, POU5F1, CBY1, ZFP1, WNT3, SET, MBD1, ZNF736, GDF6, CDK2, TET3, TFB1M, CLK2, BTG2, ZNF879, ZNF367, MIF4GD, JARID2, TRIM15, ZNF91, ZFP42, A1CF, MESP1, NR2E1,
TRIM5, PRKDC, SOX9, EXOSC10, NKX2-1, TAF7, TERF2, DDX17, CDH3, TFEC, HGS, ZNF878, LOXL3, CTSH, PIWIL1, NOD2, MEAF6, ZNF675, EZH2, SF3B4, RPS6KB2, LDB1, BOLL, CREB5, DEDD,
SNCA, PSEN1, POU3F3, MYB, NFRKB, TCF7, PHF6, IRF2BPL, SEC16B, SOX1, DAB2IP, NCK2, TFB2M, DMRTC2, ERN2, RSF1, TAF7L, ZNF629, SKOR2, TRIM33, MYCBP, NUCLEOLIN, ETV3, ADAR, FYN,
TDRD7, SMARCC1, CAPN15, SIX2, TBL1X, MED9, GDNF, PKIA, LHX3, ZNF248, PTBP3, ZNF79, BHLHA9, ASCC1, ZNF311, ZNF681, LMO3, STC2, RPS4X, MCIDAS, FOXD3, RBMS3, TTC21B, SFRP4, SLC9A1,
VARS2, BRMS1L, EIF2AK2, GATA6, HOXB9, RC3H1, LUM, LRIF1, ZNF577, ZNF85, IREB2, MCF2L, PRKCB, MAPKAPK2, ZNF391, CHRDL1, PRKCH, HPN, ZNF790, ZNF594, KMT2A, TRIM28, TFDP1, SALL3, MICAL2,
TBXT, FOS, ZNF668, HOXB1, HMGB2, NKX6-2, CREB3L2, LHX2, ITGB2, RNF31, ZNF441, ZNF334, NAA15, IFT74, EDA2R, CIDEA, ATXN7, GFI1B, BMPR1A, PAX9, SUPT5H, DLK1, HP1BP3, PELP1, BCL2L12,
PRMT5, MIER2, NKX6-3, PYM1, ZNF623, TRIM27, SUMO1, ATF6B, ZNF263, DNM2, CARD14, ZNF679, ZNF462, ZNF57, DNAJC2, TRDMT1, IFNL1, CDK13, RIDA, RBBP8, C1QBP, RGMA, SETSIP, SP110, ZNF671,
MYD88, ZNF586, TRIM34, PRAMEF1, SREBF2, ZNF827, PC, RBM3, LRP6, ZNF75D, FKBP6, ZNF664, DHFR, TSC22D2, CCN2, IKZF4, COPS2, PLAG1, ZNF107, GAS6, CDK9, AARS1, ZNF207, ZNF585A, CBX2,
SRCAP, ZNF711, NOS1AP, GPIHBP1, ZNF530, EIF1, TRIM21, ERBB4, UBB, EPAS1, PKN1, TAL1, ZNF138, ZFPM2, EIF3H, APBA2, PRR13, RBX1, SETD3, ZNF500, ZP3, TCF20, SERTAD1, SAP30, ERCC2,
PRDM7, NLRP5, VAV2, CSNK2A2, EIF4EBP2, ZNF600, GPBP1, ZNF628, HOXC11, ASIC2, TTF2, MSGN1, SP7, NOL3, ATG14, TCERG1, TWSG1, GUF1, SAP18, HOPX, ARID4B, MAFF, COMMD5, HMX1, BMP7,
MED13, IRF4, ARMCX3, DNAJC17, DHX9, BCAS3, MED16, SP140, U2AF2, ZNF644, WNT10B, VAX2, IL17A, PAX4, ZNF404, MEIS3, YY2, FOXL1, SETDB1, FGF10, LHX1, TRAF5, ELP6, ZNF488, L3MBTL2,
MSTN, ZNF433, ZNF575, TAB1, ZNF395, BNC1, ESRP2, NSRP1, PER2, PTPRK, HMOX1, MLX, TSHZ1, CLOCK, ZNF850, WDTC1, MYH6, APOBEC2, SMAD1, ZBTB11, IRF2BP1, RNASEL, HSF4, SUV39H1, NAA16,
RGS2, CENPK, CRIP1, PPRC1, HGF, NOTCH3, ID4, HEATR1, DNTTIP1, PYDC1, EIF5A, EHMT1, CHEK1, RIMS2, MTF2, NR5A1, NIF3L1, ZNF766, SETD1A, ZNF501, IL2, ZNF776, TET1, ZNF565, CDC73,
TFCP2, RARG, WAC, MED27, DDX41, GMCL1, TERF2IP, MYOG, IL11, GTF2IRD1, CCL3, PAX6, TDG, NTRK1, RRN3, ZSCAN22, KDM5B, ARGLU1, MTA2, ZSCAN26, HMGN1, NRL, TAF10, ZBTB33, IFNA2,
PRPF6, EGF, CTDSP1, APOE, MBNL2, SECISBP2, ZNF117, ESX1, NELFCD, ZNF625, INSIG2, ZNF180, ZNF215, F2RL1, CHD8, TOPORS, FOXI3, EGR1, TADA3, FLII, SMYD3, UCP1, CSRNP3, EYA4, ZNF471,
ETS1, EGLN3, ZNF304, ZNF440, RBMXL1, SIN3B, FOXP1, ELF1, ZNF518B, ZNF512, GTF2H1, NLRC4, CIRBP, MAML2, RPS27A, POGK, ZBTB7A, GBX2, ZKSCAN1, ZNF25, ASCL1, FZD6, GPX1, RECQL5, PABPN1,
ASCC3, RBM15B, ERF, IRF9, ZNF461, HINFP, ZNF781, BCL9, MAPK8IP1, EYA1, RBPMS, DMRT2, GIGYF2, ZSCAN5B, ZNF695, RAX2, ZNF24, SRSF12, HNF4A, ENY2, MRGBP, ZNF184, KEAP1, OTP, NELFE,
BAG3, ZNF225, PPP1R13L, TRIM52, ADAM8, ZNF707, INHBA, CBX8, TARBP2, ZNF705G, ZIC5, ZNF638, RNF2, OVOL1, IL4, APOA2, HLTF, LIF, TFAP2E, CLEC4M, ACTL6B, FMR1, ZNF174, HIVEP3, POLR2C,
CBFA2T3, NRIP1, TGFB2, UBN2, MAFK, MLLT3, SALL1, ZCCHC12, CNOT6, MUL1, EIF4G3, RAN, CREB1, NCOA6, ZNF37A, S100A12, ZNF497, SP6, N4BP2L2, HDAC7, ZNF35, DGKQ, IGBP1, TIPARP, TRIP6,
ZBTB37, PDCD10, KMT2B, ZFP36, HOXD3, PRDM12, ELP4, AGER, FNIP2, CDK5RAP2, AEBP2, RIPPLY3, BHLHA15, LARS2, SLC30A9, ZNF607, RING1, ZNF524, WDR5, HOXA3, STX1B, ZNF324, CDK5, EFCAB6, AHNAK,
BRD7, NKAP, RPS13, RELN, CDC42, ZNF23, ZNF492, PPARG, ZNF763, RIOX1, CD36, ZNF74, ARRB1, E2F3, ZNF419, KDM8, PLA2G1B, CDX4, SALL4, CXXC1, CNBP, AHRR, PPP2CA, FOXB2, HOXB3,
HACE1, NOS1, BEND6, MIDEAS, AFAP1L2, MED13L, JMJD6, HDAC3, MTA1, TRPS1, POLR2A, PKNOX2, NSUN4, NR6A1, REL, ZBTB22, EYA3, PGR, KAT5, NFE2L3, HSPA5, SPIC, MYSM1, PURA, INO80C,
HCK, ZNF560, GSX1, GTF2H3, TNFRSF1B, POLR2L, ZNF579, WWP2, ASXL2, LCOR, ZNF444, IWS1, FXR2, MTERF2, NPM1, TBL1XR1, CXCL10, RBM11, ELOF1, ONECUT1, VEZF1, AHCTF1, ZNF569, ZNF676, F2R,
BMP4, PF4, MED14, MUC1, SCRT1, ZBTB8B, TCEAL2, TBX2, USP13, ZNF449, C1QTNF1, HLX, CEBPA, MLIP, HMGB3, TAF1A, DVL1, NRIP2, FBXO7, BLOC1S2, RNPS1, PFDN1, BCLAF1, ZNF684, PRPF19,
ZSCAN30, ANKRD42, NFKBIZ, ZNHIT1, ANG, ZNF844, ZFX, GNAQ, VPS25, ABLIM3, SRA1, TGFB3, DDI2, POLR2H, FIZ1, ZNF195, FER, FOXE3, APP, MTIF2, FZD5, PSTK, CUL2, NCBP2, TAF9B,
FZD8, TRADD, ZBTB34, ZNF653, TRNAU1AP, TP53INP1, SNRNP70, ZNF680, ZNF496, ZNF71, E2F8, SOX11, GTPBP4, FZD2, ICE1, RIPPLY1, ZFPM1, PTGIS, ZNF747, ZNF345, ZBED6, NANOS1, GLI2, DPPA2, TAF6,
EPRS1, ZSCAN25, ZNF654, MTRR, ZIK1, NEK4, ZKSCAN2, SQSTM1, LBX1, GCG, TRIM26, ZNF555, NR1I2, CDK11A, NGFR, CARF, BBS4, ZNF234, RNF149, SAP30L, TP53INP2, OTX1, DTD1, RBM25, CIAO3,
PLCB1, PSMD10, TCEAL1, UIMC1, TADA2B, DLX5, PRKAB1, ACTL6A, SEPSECS, BANP, TOB1, DVL3, ZNF479, ZNF280B, ZBTB16, ATOH8, TFEB, TRIB1, LITAF, OTULIN, JAK3, TMBIM6, E2F4, TEAD2, LRP8,
RNASEH2B, TRIM62, ARID2, SP9, NFAT5, PAX2, HIPK1, TNKS, ZNF358, ZNF354B, HELLS, PLAGL1, CTR9, COG7, EREG, BMP6, THAP11, DAP, ZNF467, AGTR2, ACTR8, TAB2, P3H1, BRPF1, ZBTB5,
MED18, HDAC5, TSC2, ZFP69B, POU4F3, TMEM100, EIF4E2, MAGEA1, SSBP2, IL6, HIP1, UCN, ZNF208, EWSR1, ADRB2, WNT7B, CUX1, ALYREF, SNAPC2, TAX1BP1, ZNF596, CD28, TLR2, SOX3, PRKN,
USP33, ZNF418, TAF11, ZSCAN9, BATF, CAMK1, ZNF222, CHEK2, PER3, GLIS3, HDAC11, NDFIP1, CREB3L3, BAHD1, ZGLP1, FOSL2, TRIAP1, DMRT1, FOXE1, NAMPT, EGFR, EDNRB, ZNF274, AKNA, ZC3H12A,
WNT11, FGFR1, CLK3, ISL2, KRABD4, ATXN3, HDAC9, BAZ2A, TPR, RREB1, GCFC2, TCEAL7, TCFL5, POLR3C, BCDIN3D, PLCG2, PML, E2F5, TEFM, UCHL5, PBRM1, HSPD1, DIP2A, CDKN1B, PEX14,
MAPK9, HES1, NFKBID, IKZF1, MYCN, UPK3B, SERPINB9, YBX1, LEO1, KLF1, GON4L, KLF15, SRPK2, WWTR1, ZNF557, SOX10, IL1B, ZMYND8, PTTG1, DACT1, FOXI2, GLMN, TBX15, COA3, EPHA5,
APTX, CCNB1, ZZZ3, PIDD1, UBE2I, ZC3H8, ZBTB46, ISX, ZNF165, MED23, LMX1B, ZMYND15, IRX4, TGIF1, THAP1, HBZ, MORC3, TAGLN3, PPP2CB, PADI4, ZNF169, RNF20, NR3C2, RFX1, ZNF709,
ZNF764, HNRNPLL, TNNI2, ASH1L, ZNF829, FOXD4L6, NDN, RHEBL1, NIPBL, TRIM32, DDX5, ZNF862, TLE2, ZBED3, ZNF865, HOXA10, SUDS3, KDM4B, CCN1, RBM20, FEZF2, ELF3, SIX6, PIAS1, FGFR3,
NANOG, CTNNBIP1, NACA, CHMP1A, EIF5AL1, ZNF532, NEUROD1, LRRFIP1, PHLDA2, NFYB, ZNF264, ZSCAN21, CHD9, TSSK4, FGF4, NPAT, MTDH, MNDA, CDH1, SWSAP1, JAK2, TULP4, CRP, MC1R, RBM22,
RPL13A, ZNF431, ZNF124, SUPT4H1, SNAI3, ASGR2, JMJD1C, ATXN7L3, ESRRA, CIB1, RBFOX3, FGF9, HIF1AN, ALKBH1, ZSCAN4, PUM3, ETV5, UFL1, TRIM22, TNIP2, ZNF236, MAP3K13, SFMBT2, EIF3D, ETV3L,
ZNF283, ARID1A, HJV, PTRH2, PEG3, GLO1, KLF10, MCRS1, GIPC1, SOX30, SMARCA2, PRKAA1, KLF7, ANKRD30A, POLR2D, JUND, YLPM1, MYBL2, ELP1, ZNF443, PAIP1, TNIP1, SHQ1, GLRX2, MTPN,
ZNF302, UTP15, RC3H2, IRF3, VAV1, POU3F4, FTO, MACC1, MAF1, PAX8, ZNF536, GSC2, VLDLR, SLC50A1, TFIP11, HESX1, CCAR1, APOBEC1, IGF1, TNFSF11, NFKB2, ZNF445, BBS7, CCNT1, TBPL2,
SOX8, MXI1, ELL2, PIWIL2, ANKRD33, UBN1, CAVIN3, ZNF2, DNMT3A, ZNF574, RNF187, TRIP4, TRRAP, ZSWIM7, IL23A, GSX2, BCL11B, SKOR1, FOXD1, POLR2G, ZBTB10, ZNF581, EGR3, OSR1, BUD31,
PRAMEF15, EGR4, ZNF454, MPHOSPH8, TENT5A, CCDC59, STXBP5, FOXD4L5, PRDX3, PKHD1, ZNF136, ATP2B4, ZNF197, CCL5, HSPB1, DDR2, ZNF841, YWHAH, CAPRIN1, ZNHIT3, LCORL, GATC, ZBTB3, TNFSF8, PHTF2,
GRHL3, MYCL, ZNF805, NCOA3, KANK2, ETV7, IRAK2, ERG, ZFP14, HMG20B, PPP3CA, ZBTB49, VPS36, ZNF480, LIMS1, ARID3C, ELK4, MED10, MDFIC, ZBTB43, ZNF160, SERTAD3, ZFP2, MLLT11, NFKBIA,
ZFHX4, CDK1, HEY1, ALKBH3, ZNF727, CYP1B1, ZNF616, MESP2, HES5, SSRP1, VGLL3, ZNF430, NCBP1, ZNF322, PRDM16, ZNF837, ZNF721, GCLC, WNT8A, MXD4, FECH, PAWR, SMAD9, VEGFA, ZNF521,
CSF3, PRICKLE1, ZNF280A, CAT, NELFA, HOXD8, DYNLL1, HEXIM2, GAPDH, TSC22D3, IL10, PKIG, FBXL3, NPAS4, SAMD4B, PDPK1, TBX18, TCEAL4, LOXL2, SNX6, PIK3CD, SAMD11, CALR, NFYA, S100A1,
ZNF485, ZNF132, CHUK, ZNF773, TLE4, ZNF652, PCID2, TNRC18, MGMT, LIMD1, CASK, EFNA1, ZFAT, UBE2B, SUPT3H, RELB, NLRP12, ZNF554, SMARCD3, TAF1, RNF139, TBX6, SMURF2, USP4, PPARGC1A,
GTF2F1, PABPC1, ATOH7, PTOV1, TOX3, DNMT3B, TOP1, USP3, ACAD8, SIAH1, KDM2B, JAZF1, DPPA4, RUNX2, GTF2F2, NPAS2, GFI1, ZNF771, GTF2A1L, MTERF1, IFI30, LYL1, PPID, DRGX, ZNF331,
ZNF688, TEF, IL1A, ABCG1, SLC51B, HOXC10, SETD1B, FHL5, CAPRIN2, ZNF512B, CDC6, ZNF407, JAG1, THRB, KLF11, RPRD1A, ZNF28, HEXB, TFE3, TARDBP, CHRD, PPP2R1A, CPEB1, PAX7, BMP8B,
FEV, CRIPTO, ARRB2, BHLHE41, DHX36, ZNF438, ZNF672, FHIT, NR1H3, NUP62, FOXN4, ONECUT3, INSR, FADS1, EGLN1, RAB27A, MBD2, HES6, CDKN1C, HOXA4, CHD4, TRMT6, MAMLD1, MTG1, PIK3R1,
PAIP2, KLF5, MYF5, EIF3C, SLC40A1, NR5A2, AJUBA, SERBP1, HAT1, PA2G4, AXIN1, RCOR3, RHOXF2B, DDN, BLZF1, RNF10, MAPK12, PCNA, USP9X, SOX18, MYCBP2, SETX, ZNF354C, TAF5, ZNF564,
DPF2, ZNF232, KCNIP3, HBE1, SSX1, TERT, ECSIT, TOX4, GABPA, SRC, KHDRBS2, HRG, PIP, FGF8, WWC1, ELK1, MOSPD1, AFF4, ZNF277, PHF8, MCTS1, ZBTB4, PLA2G10, KLF8, AKIRIN2,
TFAP4, CASC3, GOLGA7, NEUROD4, RAMP2, CCNA1, KMT2E, ZNF546, NFYC, CD38, DRD2, NOCT, ZNF784, FKBP8, NEURL1, ENG, PBX2, SOHLH1, CREBRF, ZFP36L1, MTOR, UHMK1, YTHDF2, HOXC13, CBX3,
RPS6KA1, NR0B2, NRARP, CLK4, LARP6, CSDC2, H1-5, PUM2, PLAGL2, BHLHE22, ZNF3, AGO4, TXLNG, CAMKK2, OVOL2, MED15, HOXD1, OTUD7B, YEATS2, ADIPOQ, IFT57, ESR1, ZNF713, MED24, ERC1,
TGFB1, NOTO, NKX6-1, ZNF214, MAPK8IP3, BCL10, PLAC8, OGT, PEX2, RTF1, TLE3, KDM1B, ZNF875, NEUROD2, ZNF737, PIAS3, GATAD2B, IGFBP5, TNFRSF4, ATM, ILK, ARHGAP35, PHF21A, EVX2, CD40,
SRSF4, FLOT2, OSM, BRD9, HINT1, HR, KLF13, CEBPZ, FAM170A, GABPB2, HNRNPD, ZNF718, ZNF205, ZNF648, POU3F1, BRIP1, ATP1B4, COMMD4, CHD2, MYT1L, CCDC85B, ID1, RBM4, PATZ1, DMTF1,
CWC22, MBD3, CIPC, EGR2, EIF5, ESRRG, HOXB8, NKX2-2, DMRTA1, ZNF627, KMT2D, LEUTX, CEBPE, THOC5, NSD3, MAPKAPK5, TAF4, ZSCAN2, UBE2L3, BPTF, ZNF282, CRK, MAX, MEOX2, CBX5,
ZNF572, ALOX12, ZNF366, SIX5, ZNF257, ARHGAP22, CREBZF

Link: http://amigo.geneontology.org/amigo/term/GO:0010468
